Organism: Mus musculus
Source: Alliance of Genome Resources curated wild-type expression
Aspect: anatomical structure

Genes expressed here (10):
- Serpina1c (serine (or cysteine) peptidase inhibitor, clade A, member 1C): (TS23, RNA in situ) PMID:21267068
- Serpina1b (serine (or cysteine) preptidase inhibitor, clade A, member 1B): (TS23, RNA in situ) PMID:21267068
- Liph (lipase H): (TS23, RNA in situ) PMID:21267068
- Prmt1 (protein arginine N-methyltransferase 1): (TS23, RNA in situ) PMID:21267068
- Add3 (adducin 3): (TS23, RNA in situ) PMID:21267068
- Mthfd1 (methylenetetrahydrofolate dehydrogenase (NADP+ dependent), methenyltetrahydrofolate cyclohydrolase, formyltetrahydrofolate synthase): (TS23, RNA in situ) PMID:21267068
- Dctpp1 (dCTP pyrophosphatase 1): (TS23, RNA in situ) PMID:21267068
- Pip4k2a (phosphatidylinositol-5-phosphate 4-kinase, type II, alpha): (TS23, RNA in situ) PMID:21267068
- Bex1 (brain expressed X-linked 1): (TS23, RNA in situ) PMID:21267068
- Serpina1e (serine (or cysteine) peptidase inhibitor, clade A, member 1E): (TS23, RNA in situ) PMID:21267068

Structure: midgut loop lumen
Identifier: EMAPA:18391
Parent terms: part of midgut loop
